GO term: interphotoreceptor matrix
Species: Xenopus laevis
Database: Gene Ontology annotations
Description: A specialized extracellularc matrix that surrounds the photoreceptors of the retina and lies between them and the apical surface of the retinal pigment epithelium. The IPM has been implicated in several important activities required for photoreceptor function and maintenance.
Identifier: GO:0033165
Parent terms: is a specialized extracellular matrix
Aspect: cellular component
Evidence codes: IEA electronic annotation

Genes annotated directly (2):
- rbp3.L (retinol binding protein 3 L homeolog): located in, IEA
- vcan.L (versican L homeolog): located in, IEA
